Organism: Homo sapiens
Source: Enrichr library BioPlanet 2019
Set type: genes taking part in a curated pathway
Resource: https://tripod.nih.gov/bioplanet/

Genes (30):
MAPK9, FADD, MAPK8, IKBKG, IKBKE, MAP3K5, MAP3K1, TNFAIP3, BIRC2, MAP3K3, AGFG1, CASP8, BAG4, TRAF2, JUN, NFKB1, CFLAR, MAPK10, NFKBIA, TNFRSF1A, IKBKB, MAP2K7, TNF, TNFRSF1B, NFKB2,
CASP3, BIRC3, MAP2K4, MAP3K7, TRADD

Gene list: Tumor necrosis factor (TNF) pathway
